Organism: Homo sapiens
Source: miEAA, miRPathDB GO Biological process mature

microRNAs (3):
hsa-miR-130a-3p, hsa-miR-138-5p, hsa-miR-27a-5p

microRNA set: regulation of macrophage derived foam cell differentiation
